# Charcot-Marie-Tooth disease type 1D

Organism: Homo sapiens
Source: Rat Genome Database disease ontology annotations
Evidence codes: EXP inferred from experiment; IAGP association of genotype and phenotype

A Charcot-Marie-Tooth disease type 1 that has material basis in mutation in the early growth response gene-2 (EGR2).

Genes annotated directly (1):
- EGR2 (early growth response 2): EXP from CTD; IAGP from ClinVar; IAGP from OMIM; 7 more

Identifier: DOID:0110150
Synonyms: Charcot-Marie-Tooth disease, demyelinating, Type 1D; Charcot-Marie-Tooth Neuropathy, Type 1D; CMT1D; hereditary motor and sensory neuropathy 1D; HMSN 1D; HMSN1D
Parent terms: is a Charcot-Marie-Tooth disease type 1; is a autosomal dominant disease
